# enzyme inhibitor activity

Organism: Macaca mulatta
Source: Gene Ontology annotations
Aspect: molecular function
Further genes annotated only to more specific terms: 362
Evidence codes: IBA biological aspect of ancestor; IEA electronic annotation

A molecular function regulator that reduces a catalytic activity.

Genes annotated directly (6):
- GCHFR (GTP cyclohydrolase I feedback regulator): enables, IBA; IEA
- PPP1R12A (protein phosphatase 1 regulatory subunit 12A): enables, IBA; IEA
- PPP1R12B (protein phosphatase 1 regulatory subunit 12B): enables, IBA
- PPP1R12C (protein phosphatase 1 regulatory subunit 12C): enables, IBA
- PPP1R16B (protein phosphatase 1 regulatory subunit 16B): enables, IBA
- TXNIP (thioredoxin interacting protein): enables, IBA; IEA

Genes annotated directly: enables, IEA (28):
FRY, ETFRF1, C1QBP, SPRY2, SNCA, A2M, CCAR2, TMX1, MRLN, APBA3, RD3, COXFA4L2, FLCN, ECSIT, PTP4A2, ANGPTL4, NOTCH1, WDTC1, CRIM1, SIRT1, UGT1A1, DYNLL1, DTX3L, GMPPA, ANGPTL3,
PHPT1, IFIT1, PARP9

Identifier: GO:0004857
Parent terms: is a enzyme regulator activity; is a molecular function inhibitor activity
Child terms with annotated genes: GTPase inhibitor activity (6); ornithine decarboxylase inhibitor activity (3); telomerase inhibitor activity (6); cyclase inhibitor activity (6); kinase inhibitor activity (78); phosphatase inhibitor activity (39); peptidase inhibitor activity (193); peroxidase inhibitor activity (2); nitric-oxide synthase inhibitor activity (2); histone deacetylase inhibitor activity (1); lipase inhibitor activity (11); ubiquitin-protein transferase inhibitor activity (9); nuclease inhibitor activity (7); RNA polymerase inhibitor activity (8); histone methyltransferase inhibitor activity (1)
